Organism: Aspergillus nidulans FGSC A4
Source: Gene Ontology annotations
Aspect: biological process
Evidence codes: IBA biological aspect of ancestor; IEA electronic annotation

Genes annotated directly (8):
- ANIA_04633 (MGR2/ROMO1 family protein): involved in, IBA
- ANIA_08059 (translocation channel protein TIM22): involved in, IBA; IEA
- ANIA_08793 (protein carC): involved in, IEA
- ANIA_10453 (Tim22-complex subunit TIM54): involved in, IBA
- ANIA_11136 (Tim10/DDP family zinc finger protein): involved in, IEA
- tim10: involved in, IBA; IEA
- tim13 (protein translocase subunit TIM13): involved in, IBA; IEA
- tom70 (putative mitochondrial outer membrane translocase receptor (TOM70)): involved in, IBA

GO term: protein insertion into mitochondrial inner membrane
The processes mediating the insertion of proteins into the mitochondrial inner membrane. Mitochondrial inner membrane proteins can get inserted from the cytosol, by crossing the outer membrane and being guided by an inner membrane translocase complex into their final destination in the inner membrane. Some proteins present in the intermembrane space can get inserted into the inner mitochondrial membrane. Finally, some proteins are inserted into the inner membrane from the matrix side of the membrane.
Identifier: GO:0045039
Synonyms: mitochondrial inner membrane protein import; protein import into mitochondrial inner membrane; protein transport into mitochondrial inner membrane
Parent terms: is a inner mitochondrial membrane organization; is a mitochondrial protein import pathway
Child terms with annotated genes: TOM-TIM22-mediated mitochondrial inner membrane protein insertion (1)
